# Malaria

Organism: Homo sapiens
Source: Harmonizome dataset DISEASES Experimental Gene-Disease Association Evidence Scores 2025
Set type: disease
Association: gene-disease associations by integrating evidence from experimental studies
Measurement: genetic association by data aggregation from genome-wide association and other genetic association studies

A protozoan disease caused in humans by four species of the PLASMODIUM genus: PLASMODIUM FALCIPARUM; PLASMODIUM VIVAX; PLASMODIUM OVALE; and PLASMODIUM MALARIAE; and transmitted by the bite of an infected female mosquito of the genus ANOPHELES. Malaria is endemic in parts of Asia, Africa, Central and South America, Oceania, and certain Caribbean islands. It is characterized by extreme exhaustion associated with paroxysms of high FEVER; SWEATING; shaking CHILLS; and ANEMIA. Malaria in ANIMALS is caused by other species of plasmodia.. Malaria is a parasitic disease characterized as a vector-borne arthropod infectious acute or chronic disease caused by the presence of sporozoan parasites of the genus Plasmodium in the red blood cells, transmitted from an infected to an uninfected individual by the bite of anopheline mosquitoes, and characterized by periodic attacks of chills and fever that coincide with mass destruction of blood cells and the release of toxic substances by the parasite at the end of each reproductive cycle. Occurrance is widespread in tropical and subtropical regions, including parts of the Americas, Asia, and Africa.|A protozoan infection caused by the genus Plasmodium. There are four species of Plasmodium that can infect humans: Plasmodium falciparum, vivax, ovale, and malariae. It is transmitted to humans by infected mosquitoes. Signs and symptoms include paroxysmal high fever, sweating, chills, and anemia.|An Aconoidasida infectious disease characterized as a vector-borne infectious disease caused by the presence of protozoan parasites of the genus Plasmodium in the red blood cells, transmitted from an infected to an uninfected individual by the bite of anopheline mosquitoes, and characterized by periodic attacks of chills and fever that coincide with mass destruction of blood cells and the release of toxic substances by the parasite at the end of each reproductive cycle. (Experimental Factor Ontology, EFO_0001068)

Genes (39):
SURF2, SURF1, GBGT1, SURF6, OBP2B, MED22, RPL7A, OR51F1, OR51E2, OR52R1, MMP26, OR51F2, OR51S1, HBG2, HBE1, OR51B5, OR52B6, OR52H1, OR52D1, TRIM5, TRIM6, UBQLN3, UBQLNL, OR51Q1, OR51I1,
OR51I2, GYPE, FREM3, LAX1, ATP2B4, WRNIP1, MYLK4, OR51B4, OR52A5, HBB, HBD, OR52A1, OR51V1, HBG1
